Phenotype: abnormal cornea thickness
Species: Mus musculus
Database: Mouse Genome Informatics, Mammalian Phenotype annotations of single-gene genotypes
Description: increased or decreased width of the cornea in the center plane
Identifier: MP:0011961
Synonyms: abnormal corneal thickness; abnormal tunica cornea thickness
Parent terms: is a abnormal cornea size
Child terms with annotated genes: decreased cornea thickness (22); increased cornea thickness (53)

Genes whose perturbation gives this phenotype (1):
- Grip1 (glutamate receptor interacting protein 1): Grip1<eb>/Grip1<eb> PMID:10974668

Further genes annotated to more specific terms (74):
- Pnldc1 (poly(A)-specific ribonuclease (PARN)-like domain containing 1)
- Msx2 (msh homeobox 2)
- Iqcb1 (IQ calmodulin-binding motif containing 1)
- Kifc3 (kinesin family member C3)
- Gas1 (growth arrest specific 1)
- Tead1 (TEA domain family member 1)
- Zeb1 (zinc finger E-box binding homeobox 1)
- Pitx3 (paired-like homeodomain transcription factor 3)
- Lgr4 (leucine-rich repeat-containing G protein-coupled receptor 4)
- Hyal4 (hyaluronoglucosaminidase 4)
- Bld (blind)
- Bscl2 (BSCL2 lipid droplet biogenesis associated, seipin)
- Chst5 (carbohydrate sulfotransferase 5)
- Bmp4 (bone morphogenetic protein 4)
- Adgrf4 (adhesion G protein-coupled receptor F4)
- Pde4dip (phosphodiesterase 4D interacting protein (myomegalin))
- Ccdc180 (coiled-coil domain containing 180)
- B3gnt7 (UDP-GlcNAc:betaGal beta-1,3-N-acetylglucosaminyltransferase 7)
- Bace2 (beta-site APP-cleaving enzyme 2)
- Cldnd2 (claudin domain containing 2)
- App (amyloid beta precursor protein)
- Mab21l1 (mab-21-like 1)
- Cdc14b (CDC14 cell division cycle 14B)
- Col8a2 (collagen, type VIII, alpha 2)
- Zfp469 (zinc finger protein 469)
- Sh3pxd2b (SH3 and PX domains 2B)
- Rab19 (RAB19, member RAS oncogene family)
- Bnc2 (basonuclin zinc finger protein 2)
- Col4a2 (collagen, type IV, alpha 2)
- Slc4a11 (solute carrier family 4, sodium bicarbonate transporter-like, member 11)
- Kera (keratocan)
- Ascc1 (activating signal cointegrator 1 complex subunit 1)
- Slc39a13 (solute carrier family 39 (metal ion transporter), member 13)
- Klf12 (Kruppel-like transcription factor 12)
- Ube3b (ubiquitin protein ligase E3B)
- Cenpt (centromere protein T)
- Awat2 (acyl-CoA wax alcohol acyltransferase 2)
- Otx1 (orthodenticle homeobox 1)
- Poldip3 (polymerase (DNA-directed), delta interacting protein 3)
- Slc30a7 (solute carrier family 30 (zinc transporter), member 7)
- Tgfb2 (transforming growth factor, beta 2)
- Tiam1 (T cell lymphoma invasion and metastasis 1)
- Tmem50b (transmembrane protein 50B)
- Col5a2 (collagen, type V, alpha 2)
- Myo1a (myosin IA)
- Slc30a6 (solute carrier family 30 (zinc transporter), member 6)
- Frem1 (Fras1 related extracellular matrix protein 1)
- Egfr (epidermal growth factor receptor)
- Ift54 (intraflagellar transport 54)
- Mcph1 (microcephaly, primary autosomal recessive 1)
- Ppip5k2 (diphosphoinositol pentakisphosphate kinase 2)
- Foxc1 (forkhead box C1)
- Adam17 (a disintegrin and metallopeptidase domain 17)
- Adipor1 (adiponectin receptor 1)
- Myrf (myelin regulatory factor)
- Lep (leptin)
- Trappc2b (trafficking protein particle complex 2B)
- Lum (lumican)
- Ppp2cb (protein phosphatase 2 (formerly 2A), catalytic subunit, beta isoform)
- Spn (sialophorin)
- Dpt (dermatopontin)
- Sirt6 (sirtuin 6)
- Maf (MAF bZIP transcription factor)
- Mapkap1 (mitogen-activated protein kinase associated protein 1)
- Hrh4 (histamine receptor H4)
- Otub1 (OTU domain, ubiquitin aldehyde binding 1)
- Frmd4b (FERM domain containing 4B)
- Gje1 (gap junction protein, epsilon 1)
- Sec14l5 (SEC14-like lipid binding 5)
- Alg14 (asparagine-linked glycosylation 14)
- Col8a1 (collagen, type VIII, alpha 1)
- Adamts10 (ADAM metallopeptidase with thrombospondin type 1 motif 10)
- Wdr45 (WD repeat domain 45)
- Ppfia4 (protein tyrosine phosphatase, receptor type, f polypeptide (PTPRF), interacting protein (liprin), alpha 4)
